Organism: Caenorhabditis elegans
Source: WormEnrichr library GO Biological Process 2018
Set type: genes annotated to a Gene Ontology biological process

Genes (11):
- let-381 (Forkhead box protein F)
- let-765 (Protein strawberry notch homolog)
- lin-39 (Homeobox protein lin-39)
- sma-9 (Transcription factor sma-9)
- fozi-1 (Formin-homology and zinc finger domains protein 1)
- lin-12 (lin-12/Notch intracellular domain)
- hlh-1 (Myoblast determination protein 1 homolog)
- mab-5 (Homeobox protein mab-5)
- sem-2 (Transcription factor sem-2)
- ceh-20 (Homeobox protein ceh-20)
- sys-1 (Beta-catenin homolog sys-1)

Set: positive regulation of cell fate specification (GO:0042660)
